# positive regulation of G2/M transition of mitotic cell cycle

Organism: Gallus gallus
Source: Gene Ontology annotations
Aspect: biological process
Evidence codes: IBA biological aspect of ancestor; IEA electronic annotation; ISS sequence or structural similarity

Any signaling pathway that activates or increases the activity of a cell cycle cyclin-dependent protein kinase to modulate the switch from G2 phase to M phase of the mitotic cell cycle.

Genes annotated directly (3):
- CCND1 (cyclin D1): involved in, ISS
- FBXO5 (F-box protein 5): involved in, IBA; IEA
- CDC25A (cell division cycle 25A): involved in, IBA; IEA

Genes annotated directly: involved in, IEA (8):
- RCC2 (regulator of chromosome condensation 2)
- RRM1 (ribonucleotide reductase catalytic subunit M1)
- RRM2B (ribonucleotide reductase regulatory TP53 inducible subunit M2B)
- RAD51B (RAD51 paralog B)
- VPS4B (vacuolar protein sorting 4 homolog B)
- STOX1 (storkhead box 1)
- DTL (denticleless E3 ubiquitin protein ligase homolog)
- RAB11A (RAB11A, member RAS oncogene family)

Identifier: GO:0010971
Synonyms: positive regulation of mitotic entry
Parent terms: is a regulation of G2/M transition of mitotic cell cycle; is a positive regulation of mitotic cell cycle phase transition; is a positive regulation of cell cycle G2/M phase transition
Regulates: positively regulates G2/M transition of mitotic cell cycle
